Organism: Mus musculus
Source: Enrichr library Allen Brain Atlas
Set type: genes expressed above or below the brain average in a brain structure
Resource: http://www.brain-map.org/

Up-regulated or higher (425):
Btbd9, Shisa6, Ipmk, Rchy1, Morc3, Echdc2, Slc36a2, Rnf182, Cpne2, Ccng2, Ss18, Cotl1, Lats2, Mylk3, Grp, Prkca, Dock7, Pdlim5, Copb2, Nagpa, Casc3, Gse1, Gnptab, Lct, Zpbp,
Arfip1, Nt5dc3, Cnih2, Recql4, Cldn2, Unc93a, Zxdc, Grik4, Spink8, Trem2, Foxn2, Kctd6, Cnot2, Ubxn4, Pole4, Epha7, Nfkbil1, Otud4, Ern2, Mas1, Plekha2, Cacng8, Clock, ADH1C, Chrm5,
Kbtbd2, Mars2, Chit1, Bcl11a, Plxna1, Cadm2, Cbl, Zeb2, Dars1, Ociad2, Dio3, Rtp4, Sstr4, Ube2g2, Sh3rf1, Tor2a, Ust, Pou4f1, Actr3, KIAA2022, Tmem131l, Ube2t, Cyb5r4, Yeats2, Rbm11,
Rapgef2, Fyb2, Itga7, Kctd12, Sipa1l3, Doc2b, Siral2, Commd1, Acap2, Grhl1, Neurod6, Rnf114, Gsto1, Mmd2, Mrps11, Cdc25b, Atxn7l1, Vamp2, Arhgap39, Fgf13, Tnrc6c, Arhgap12, Ccna1, Tmprss3, Usp46,
Gabra2, Wdr26, Dgkg, Dock4, Spag6, Bace2, Aqp1, Ooep, Nr3c2, Bms1, Slc14a2, Bpifa2, Prkag2, Pkp2, SERPINA3, ZNF658, Ncoa1, Ppp1r15b, Gpa33, Septin9, Dab1, Fyn, Cpa3, Dnajc16, Nlrp12,
Pbxip1, Arf3, Clptm1l, Egln3, Crim1, Thbs3, Adnp2, Ar, Zer1, Ogfrl1, Dcst1, Stc2, Ppp1r7, Ccnd2, Cttn, Arg2, Gdf5, Parp1, Adcy9, Ngf, Aff4, Kif15, Cyp7b1, Mtmr1, Rspo1,
Pdia3, Mrps24, Mphosph6, Foxg1, Clec7a, Fgf5, Ostm1, Esyt2, Fzd4, Lrp10, Bcl9, Parp4, Dok2, Lpar5, KIF4A, Zfp277, Mindy3, Homer3, Slc24a5, Kif1c, Vps29, Igfbp4, Lhx2, Qtrt1, Aph1a,
Thsd4, Ppp1r9b, Large1, Spn, Sephs1, Hoxc9, Errfi1, Arl15, Rgs14, Ptov1, Rpusd3, Myh9, Iqgap2, Tmem236, Camk1d, Ak4, Calhm5, Gpr12, Tnfaip8l3, Nr4a3, Npy2r, Btbd3, Lman2l, Gask1b, Acsl4,
Slc39a2, Chst11, Traip, Nxph2, Cdkn3, Lpl, Dnase1l2, Pde1a, Runx2, Rnft2, Acacb, Zfp354b, Htr3a, Zhx3, Pawr, Arhgef25, Thpo, Fgfr1op2, Ptpra, Foxd1, Galm, Lix1, Tnfrsf25, Olfml2b, Ipo11,
Cblb, Cnih3, Chrd, Ahcyl2, Tbc1d1, Ptger3, Orai2, Col4a2, Wfdc2, Tle1, Fgf2, Nek1, Dyrk2, Zbtb6, Ksr1, Gpat3, Mrpl41, Kpna3, Gpkow, Nedd1, Rnf128, Cpne4, Dhx33, Syce2, Lmo1,
Cdh11, Rpl7l1, Hunk, Clvs2, Pygo1, Ptp4a2, Cidea, Pfn1, Nrp1, LOC100129924, Il1r1, Pold2, Gtf3c2, Rab8b, Acsl1, Ncor1, Kcnj6, Matn2, Itgbl1, Fzd10, Flad1, C19ORF52, Chd1, Akap7, Cfap100,
Thbs4, Sema3e, Cib1, St6galnac5, Dscaml1, Rnf167, Mmp14, Slc44a5, St6galnac2, Mmgt1, Zdhhc23, Ntf3, Zbtb16, Tmem9b, Uhrf2, Myo5b, Ppm1e, Pde11a, Rab5c, Hpn, Ralgps2, Mgat4a, Sowaha, Sema3b, Efna3,
S100a1, Ccbe1, Anxa9, Ddx3y, Efs, Crls1, Bok, Pip5k1b, Col4a1, Pde1c, Tmem72, Prlr, Sema5b, Tmem8b, Ca12, Tomm34, Smoc2, Ptprg, Lrrn2, Fabp3, Slc25a29, Myo3a, R3hdml, Itgb2, Zfp182,
Mapk7, Phf20, Habp2, Fibcd1, ZNF189, Pibf1, Gpt2, Chst2, Exoc6b, Sh3bp5, Crisp1, Twist2, Arl5b, Il16, Trpm3, Arpc5, Arid1b, Dstn, Ryr3, Avpr1a, Fbxl13, Pcdh20, Tut7, Bmal2, Lrrn3,
Mob3a, Tiparp, Gnao1, Lyst, Dusp4, Slc35f5, Vit, Cpt1c, Kit, Gosr1, Tbpl2, Zfp830, Islr2, Nsd3, Mrtfa, Grin2a, Rbm22, Pde4b, Elk1, KIAA0247, Raver2, Ptpru, Ctsc, Sostdc1, Cstf2t,
Nmt1, Slc8a1, Cecr2, C2ORF40, Slc4a7, Pcdhb6, Slc9a4, Tcn2, Tnmd, Pigh, Trpv4, Adcy6, Tgfb2, Trpc4, Gabra5, Cnksr2, Glrx2, Anxa11, Borcs5, Gpr161, Sema6c, Rims4, Ifngr2, Msx1, Ddx55,
Galnt17, Msrb2, Porcn, Pcgf6, Zbtb20, Znrf4, Epha4, Eml3, Rxfp3, Laptm4a, Ddx60, Clstn2, Cryl1, Camta2, Hes1, Zap70, Tcf4, Mrpl53, Zfc3h1, Slc41a1, Arhgef26, Abcc9, Stim2, Dennd2b, Slc9a2

Down-regulated or lower (452):
Sdsl, Dnajb4, Abcc12, Pla2g6, Gcnt2, S1pr4, Rftn1, Scg2, Nat1, Ache, Slc8a3, Ctnna3, Arl10, Zdhhc22, Cacng4, Gpaa1, Vamp1, Tfpi, Podxl2, Hus1, Sv2c, Rnf144a, Gmnn, Bhmt2, Plcxd2,
Pacsin2, Ntng1, Cdh7, Gpr139, Avil, Lims1, Ildr1, Peg10, Pacc1, Actr5, Mlana, Fgfr3, Glra1, Iqcf1, Clcn5, Cux2, S100a10, Nmur1, Gpr6, Klk6, Abhd8, ZNF208, Grid2, Grb10, Hcn2,
Caskin2, Mecp2, Igdcc4, Sod1, Atp13a4, Entpd2, Fzd5, Nat8, Cideb, Plk3, Selp, Gria4, Amotl1, Crlf2, Gal, Mrm3, Itgb3bp, Ccno, Isoc1, Galr1, Kctd8, Chml, Rap2c, Mmrn2, Nap1l5,
Galnt13, Dhrs3, Gpr87, Gprc5b, Cox16, Prokr2, Grid2ip, Slc6a11, Ghrl, B3gnt5, Phactr4, Pcsk1n, Gimap8, Znhit6, C1qtnf6, Cd302, Eaf1, Gpr153, Uts2, Apln, Hhat, Mab21l1, Rapgef6, Ebf3, Bpifa1,
Tapbp, Yif1a, Cdk18, Mrpl19, Tex101, Als2cl, Cbln1, UGT1A4, Vill, Zfp276, Slc22a5, Lfng, Dscam, Kctd19, Coro2a, Cr1l, Scrib, Itgb6, Otp, Ptgfr, Klhl25, Spata20, Gtf2ird1, Dennd2c, Chrm2,
Glb1l, Rassf4, Dapl1, Cep295nl, Hlx, Prmt1, Stat5b, Lrrc27, Rbms1, Rdh12, Sat1, Tmc4, Etfrf1, SERPINB1, Cd48, Glra3, Irx2, Pip5kl1, Pde6d, Akap12, Fam20c, Esyt1, Snx20, Ankrd34c, Inpp4b,
Hoxb6, Pdgfrl, Tbc1d4, Col15a1, Cd83, Atmin, N4bp2, Rnf152, Gpx5, Tacr3, Fbxo3, Zfp618, Kcnt1, Grin3b, Pappa2, Dsg3, Septin10, Camsap3, G6pdx, Ecel1, Ceacam20, Matn3, VN1R4, Zdhhc19, Irx4,
Pld5, Npffr2, Tnrc6a, Osbpl9, Il17rb, Ccr2, Tgfb1, Vegfb, Paip2b, S1pr2, Fads6, Spryd4, Dynlt5, Minar1, Nts, Bcl2, Glra2, Ghr, LOC102723899, Vasp, Ece2, Shh, Brca2, Dna2, Slc38a1,
Bcap31, Dnlz, Zfp14, Samd4, LOC100505478, Resp18, Ppy, Whrn, Lgr5, Myo10, Tmem120b, Slc20a1, Mei1, Ankrd24, Rgs17, Acly, Rcan2, Evl, Vat1l, Sdr39u1, Rhag, Atoh1, Kdelr2, Tnfrsf8, Map2k3,
Nrg2, Cit, Lrrc49, P2ry2, Mmel1, Lhx5, Blvra, Exosc3, Adgre5, Ppm1m, Ankrd34b, Tmem145, Clec12a, Myh7, Rdx, Sh2b2, Tnni3k, Trhr, Pld1, Tgif2lx1, Tmem35a, Zcchc12, Cst8, Plxdc2, Uggt2,
Elmo1, Catsper2, Hap1, Prune2, Kat2b, Pkp1, Vat1, Hsf4, Zfhx3, Zbtb7b, Mest, Plcd4, Scamp3, Amy2b, Haus4, Tmem163, Itih3, Rims3, Gstcd, Isyna1, Col16a1, Klk4, Vwa1, Hs6st2, Cdh22,
Asf1a, Apc2, Slc10a4, Alms1, Fermt3, Kcne5, Macroh2a2, Samhd1, Cacna2d2, Camk2d, C6ORF118, Cdk2ap1, Lhfpl3, Cyp39a1, Rnd1, Grik1, Syt2, Hes5, Gipc2, Cer1, Arhgef10l, Fign, Pdp2, Prr5l, Adamts2,
Kctd9, Arhgef15, Lrig1, Lpin1, Epha8, Mrap2, Tspan4, Ttc39a, Ebf4, Disp1, Oat, Slc12a3, Tpo, Slc4a3, Usp50, Pctp, Mastl, Lsm5, Sorcs1, Myom1, Myc, Bdkrb1, Rasa4, FAM127A, Adgrg2,
Sema4g, Sema6d, Isl1, Gbx2, Ptchd1, Gpx3, Unc45b, Fhit, Entpd3, Igsf10, Scaper, Csdc2, Kif5a, Rxfp4, Sacm1l, Dnmt3b, Sh2d1b1, Ttf2, Tnfrsf14, E2f3, Rit2, Slc17a6, Itga10, Wdr6, Rab37,
Grip2, Gch1, Cntn5, Cdh23, Slc25a47, Asb15, Zfp521, Efna5, Trim66, Ccdc82, Adcyap1, Gabrg1, Shisal2b, Tacr1, Gpsm1, Nova1, Aanat, Gtf2a1, Mid1, Slc18a3, Spata9, Pbx3, Tmtc4, Gpld1, Batf,
Krt26, Golt1a, Pcdh11x, Ubd, Sesn3, Tshz2, Dhrs13, Polk, Dpysl5, Sftpc, Pappa, Coro6, Tfcp2, Pilra, Cited1, Krt17, Cyp1b1, Hhatl, Mapk12, Bend6, Btc, Calb2, Cartpt, Lctl, Fgf14,
Fgf23, Timp2, Ret, Hpcal1, Ccl17, Myot, Gabra3, Vav1, Spag5, Stk31, Rec8, Nynrin, Brs3, Gap43, Spata16, Gpr101, Arhgap36, Fabp12, Syt4, Spats1, Hjurp, Gpr75, Nherf2, Pym1, Klhl1,
Arhgef40, Kcnh2, Ncam1, Traf5, Baiap3, Tcerg1l, Rnd2, Noc3l, Spint4, Plcb4, Jam2, Slc25a15, Lsp1, C7ORF34, Gabrq, Pnma5, Ddhd1, Fam184a, Kcnh8, Vwa5b2, C7ORF62, Sec61g, Spp1, Grin3a, Rinl,
LGALS9B, Cpxm1

Set: Field CA2
